Organism: Homo sapiens
Source: Harmonizome dataset Reactome Pathways 2024
Set type: pathway
Association: protein-pathway associations from curated pathways
Measurement: association by literature curation

Genes (21):
CNOT12 PLK3 BTG2 CPAP PLK2 CNOT6 PLAGL1 CNOT2 CNOT1 CNOT3 CNOT4 CNOT11 CNOT7 CNOT6L CNOT8 CNOT9 CDC25C TP53 RGCC CNOT10 NPM1

Gene set: TP53 regulates transcription of additional cell cycle genes whose exact role in the p53 pathway remain uncertain
Link: https://reactome.org/PathwayBrowser/#/R-HSA-6804115
